Organism: Arabidopsis thaliana
Source: Gene Ontology annotations
Aspect: molecular function
Evidence codes: IDA direct assay

Genes annotated directly (1):
- AT1G53210: enables, IDA PMID:23148213

GO term: calcium:sodium antiporter activity
Enables the transfer of a solute or solutes from one side of a membrane to the other according to the reaction: Ca2+(in) + Na+(out) = Ca2+(out) + Na+(in).
Identifier: GO:0005432
Synonyms: sodium/calcium exchanger
Parent terms: is a sodium ion transmembrane transporter activity; is a calcium:monoatomic cation antiporter activity
